Set: Primary somatosensory area, nose, layer 6b
Species: Mus musculus
Database: Enrichr library Allen Brain Atlas
Set type: genes expressed above or below the brain average in a brain structure
Resource: http://www.brain-map.org/

Up-regulated or higher (301):
Abl1 Acoxl Actn4 Actr2 Adam10 Adam17 Adgra3 Afap1l1 Alkbh8 Amigo1 Angel2 Ankra2 Ap1ar Apbb1 Apoa1 Apom Arhgap23 Arhgap25 Atg16l1 Atoh8 B3gnt2 B4galt6 Banf1 Batf2 Bpifb2
C10ORF90 C11ORF97 C17ORF49 C20ORF96 C21ORF59 C6ORF203 Cab39 Cacnb4 Ccdc81 Ccdc86 CCL21 Ccn2 Cd28 Cd2bp2 Cd3e Cd79b Cdh18 Cemip2 Cenpb Cenph Cep250 Cep55 Chit1 Chmp1a Chrnd
Chst4 Chsy3 Churc1 Clec7a Clic5 Clps Clspn Cox15 Crx Csf3r Ctnna1 Cuzd1 Cyld Cyrib Dab2ip Ddx27 Dhx34 Disc1 Dkc1 Dnase2b Dock3 Efna5 Eif2b4 Enpp6 Entpd5
Ephb6 Fam199x Fat1 Fbxl17 Fer1l5 Fgl1 Flrt1 Fosl1 Gal3st4 Gas2l3 Gcm2 Gjb4 Gng12 Gpbp1l1 Gpr132 Grip2 Gripap1 Grm3 Grpr Gtf2f2 Gtf2h3 H2aj Hao2 Hdac5 Hint2
Hoxb2 Hoxb4 Hs3st2 Ift46 Igdcc3 Igfbp4 Igsf21 Il17ra Inppl1 Insig2 Ints7 Irgq Itga9 Elk3 Kcnj6 Kcnk2 Kctd11 Khdrbs3 KIAA1462 Klk9 Krit1 Lag3 Lamb3 Larp1 Lcorl
Lin28b Lpar2 Lpar3 Lpcat3 Lrfn2 Lrrc55 Macrod2 Mapk8ip1 Mapk9 Meaf6 Med10 Med11 Mef2b Mertk Hgf Mettl13 Mex3a Mfsd11 Mindy4 Mmgt1 Mnx1 Mpdu1 Mrpl37 Mms19 Msln
Myl4 Myo9b Myof Nagk Nanos2 Ndfip2 Ndst1 Ndufs6 Nek7 Nexn Nfia Notch1 Npat Npc2 Nptx1 Nudcd3 Ooep Opn1sw OR1S1 Or52d1 OR7C1 Osbpl11 Otos P4ha1 Paics
Pak5 Pard6b Pawr Pcsk9 Pde7b Pdgfa Pdlim7 Pds5b Pgbd1 Pglyrp3 Pir Plaur Plekha2 Pnma5 Polr2f Polr2k Pou2f2 Ppid Ppm1l Ppp1r35 Ppp1r9a Ppp1r9b Ppp2r2c Prdx4 Prickle1
Prkag2 Prkar2b Prkcb Prph2 Psmd7 Psph Ptgs1 Ptpru Pxmp2 Pycr2 Qsox2 Qtgal Ralbp1 Rarb Rasd2 Rcsd1 Rdh12 Rell1 Rhobtb2 Rnf130 Rnf166 Rnf168 Rp1l1 Rrp15 Rufy4
Runx3 Rusc2 Samd7 Satb1 Satb2 Scyl1 Sdk1 Sdk2 Selplg Septin7 Serinc2 Sertad2 Sgtb Slc1a2 Slc22a23 Slc25a10 Slc25a44 Slc30a7 Slc35f3 Slc36a1 Slc37a1 Slc49a4 Slc50a1 Slitrk5 Snrnp27
Snrpb2 Sphk2 Spire1 Add1 Srr Ssr1 St6gal2 Stap2 Stim2 Stra8 Stub1 Syt12 Syt8 Sytl2 Tanc2 Tax1bp1 Tbrg1 Tjap1 Tle4 Tnfsf15 Tnni1 Tpbg Traf1 Trhde Trim14
Trim26 Trpc4ap Ttc7 Txndc8 Tyrobp Ubl5 Ubxn6 Utp25 Vmp1 Vps53 Vps54 Vps72 Vps8 Wdr4 Wdr91 Wwc2 Ypel3 Zbtb1 Zcwpw2 Zfp366 Zfp637 Zmat5 ZNF226 ZNF317 Znhit2
Zw10

Down-regulated or lower (300):
Prrx2, Adgre5, Fpgs, Hycc2, Tmem107, Rab9b, Bpifa3, Hyls1, Slc1a7, Il1r2, Zbp1, Fabp12, Kntc1, Ocstamp, Leo1, Tex11, Shroom1, Epo, Slc15a3, Tcea1, Gzmk, Sardh, Klk10, Irs2, Cdh3,
Afm, Slc11a2, Or2c1, Las1l, C6ORF163, Rhpn1, Agmo, Prnd, Pla2g12a, C8b, Lmx1b, Cd200r1, Cstf2t, Cyp2e1, Cyb561d2, Ino80d, Mtm1, Alppl2, Krt81, Orai1, Cav3, Kif6, Tnfsf13b, Gucy2f, D2hgdh,
Fkbp11, Tada2a, St18, Tspan6, Rasip1, Pcbd2, Adcy7, Ankrd22, Cd96, Trim56, Guca1a, Tmem80, Prkag3, Batf3, Gsta3, Lysmd3, Spdya, Enkur, Ptges3l, Pappa, Cgrrf1, Zfp82, Fbxo36, Hemk1, C2cd4c,
Atad5, Mc3r, Pjvk, Smpd2, Fuz, Dio1, Naa30, Grhl2, Vpreb3, Gpx7, Tinagl1, Cyb5d1, Pcdhga6, Slc44a4, Zcchc17, Pcsk4, Angptl4, Cmtm8, Colec11, Pym1, Arr3, Bcs1l, Fchsd2, Htr2c, Rpl3l,
Nkiras2, OR1I1, C1ORF228, Rfx3, Mfsd2a, Spg7, Slc39a12, Tspan10, Caprin2, Slc9a3, Rtkn2, Tmem14c, LOC102723899, Vav1, Sass6, Ermap, C19ORF38, Hdc, Mapkap1, Polk, Upk2, Styxl1, Samd4, Ppp4c, Plpp2,
Reg3g, Cel, Iqcf5, Smad6, Tspan8, Cd247, Vasp, Grk2, Mycbpap, Or4n5, Cd320, Prom2, Ctrc, Taf9b, Arhgap6, Pank2, Dpyd, Hormad1, Smtn, Abcc6, Krcc1, Bet1, Rbm8a, Erich6b, Prr9,
Yipf7, Tafa4, Ces4a, Mfng, Crlf2, ZNF627, Rpusd4, Pnpla3, Wdpcp, Lrrc3c, Tyk2, C15ORF26, Fcgr2b, Cdc7, Nqo2, Tph1, Lilrb4a, Cldn12, Aebp1, Jarid2, Styxl2, Capn9, Cln6, Epyc, Il17rc,
Baiap3, Tjp3, Slc13a3, Sft2d2, Carmil3, Icmt, Tmprss12, Higd1a, Aldh9a1, Mgmt, Tmem184b, Slc38a4, Smtnl2, Isyna1, Nipal1, Tmem106c, ERVFRD-1, Rpl12, Tmem61, Snx4, Kcnj16, Mrap2, Col4a6, ZNF444, Vwa5a,
Fmo2, Zfp217, Tbc1d8b, Slc35b2, Trip4, Brf2, Chad, Arrdc1, C2ORF61, Pafah1b3, Fignl1, Lct, Dera, Ahcyl2, Plac1, Oca2, Lca5l, Slc29a4, Slc22a12, Sncg, Slc30a10, Dpagt1, Zmpste24, Wnt7b, ZNF778,
Nlrp3, Ttpa, Thumpd1, TAS2R41, Pah, Rptn, Rrh, Riok1, Rps17, Capn13, C3ORF52, Kdm4c, Zfp750, Or13a1, Klhl1, ZNF566, Arpc2, Chpt1, Kdm4d, Dppa4, Clic6, C17ORF58, Kcne3, Acacb, Adamtsl1,
Tst, Nid1, Spink8, Asb9, Mill2, Iqcf1, Emp3, Stat1, Clec14a, Zbtb7b, Fam89b, Pcdhb1, Derl2, Tespa1, Wdr31, Klhl34, Tmem204, C1qb, Ubqlnl, Pdcl2, Tmx1, Glrx2, Ttc4, Phospho2, C11ORF94,
Cdhr2, Spint2, Mboat1, Il4, Gpn3, Dnlz, Csrp2, Arl14, Fgfbp3, NAT6, TP63, Stat3, Tdrd1, Sec31b, Tomm40l, Umodl1, Wwtr1, Kcne5, C16ORF78, Prodh2, Il27ra, G3bp1, Crygd, Tle6, Vsig10
